# (R)-2-hydroxyglutarate dehydrogenase activity

Organism: Rattus norvegicus
Source: Gene Ontology annotations
Aspect: molecular function
Evidence codes: IDA direct assay; IEA electronic annotation; ISO sequence orthology

Catalysis of the reaction: (R)-2-hydroxyglutarate + acceptor = 2-oxoglutarate + reduced acceptor.

Genes annotated directly (1):
- D2hgdh (D-2-hydroxyglutarate dehydrogenase): enables, IDA PMID:15070399; IEA; ISO

Identifier: GO:0051990
Synonyms: D-2-hydroxyglutarate dehydrogenase activity
Parent terms: is a oxidoreductase activity, acting on CH-OH group of donors
